Organism: Homo sapiens
Source: Probes & Drugs

Targets (4):
- MURE: covalent
- MURB: covalent
- MURD: covalent
- CAVIN4 (caveolae associated protein 4): covalent

Compound: PD138935
